microRNA set: Multiple Myeloma
Species: Homo sapiens
Database: miEAA, miRWalk Diseases mature

microRNAs (11):
- hsa-miR-106a-5p
- hsa-miR-106b-5p
- hsa-miR-181a-5p
- hsa-miR-181b-5p
- hsa-miR-19a-3p
- hsa-miR-19b-3p
- hsa-miR-203a-3p
- hsa-miR-25-3p
- hsa-miR-32-5p
- hsa-miR-92a-3p
- hsa-miR-93-5p
